microRNA set: Simplified Depiction of MYD88 Distinct Input-Output Pathway
Species: Homo sapiens
Database: miEAA, miRPathDB WikiPathways mature

microRNAs (11):
- hsa-miR-138-5p
- hsa-miR-139-5p
- hsa-miR-146a-5p
- hsa-miR-146b-5p
- hsa-miR-21-5p
- hsa-miR-2114-5p
- hsa-miR-3174
- hsa-miR-4783-5p
- hsa-miR-508-3p
- hsa-miR-5588-3p
- hsa-miR-633
